Organism: Caenorhabditis elegans
Source: Alliance of Genome Resources disease annotations
Evidence codes: IEA electronic annotation

Associated genes (1):
- chtl-1 (Choline transporter-like protein 1): implicated via orthology, IEA based on SLC44A4 (Hsa)

Disease: autosomal dominant nonsyndromic deafness 72
An autosomal dominant nonsyndromic deafness that has material basis in heterozygous mutation in the SLC44A4 gene on chromosome 6p21.
Identifier: DOID:0080268
Synonyms: autosomal dominant deafness 72; DFNA72; HEARING LOSS, AUTOSOMAL DOMINANT 72; SLC44A4-RELATED CONDITION
Parent terms: is a autosomal dominant nonsyndromic deafness
